protein transport to vacuole involved in ubiquitin-dependent protein catabolic process via the multivesicular body sorting pathway
Candidozyma auris, Gene Ontology annotations

The process of directing proteins towards the vacuole that contributes to protein catabolism via the multivesicular body (MVB) pathway.

Identifier: GO:0043328
Synonyms: protein targeting to vacuole during ubiquitin-dependent protein breakdown via the MVB pathway; protein targeting to vacuole during ubiquitin-dependent protein degradation via the MVB pathway; protein vacuolar targeting during ubiquitin-dependent protein catabolic process via the MVB pathway; protein vacuolar targeting during ubiquitin-dependent protein catabolism via the MVB pathway; protein-vacuolar targeting during ubiquitin-dependent protein breakdown via the MVB pathway; protein-vacuolar targeting during ubiquitin-dependent protein degradation via the MVB pathway
Parent terms: is a intracellular protein transport; is a late endosome to vacuole transport via multivesicular body sorting pathway; is a protein localization to vacuole; is a establishment of protein localization to vacuole; part of ubiquitin-dependent protein catabolic process via the multivesicular body sorting pathway
Aspect: biological process
Evidence codes: IEA electronic annotation

Genes annotated directly: acts upstream of or within, IEA (11):
B9J08_002337, B9J08_002431, B9J08_002455, B9J08_002996, B9J08_003243, B9J08_003335, B9J08_004068, B9J08_004240, B9J08_004371, B9J08_004392, B9J08_004948
